Endometritis
Homo sapiens, Harmonizome dataset DisGeNET Gene-Disease Associations

Link: https://www.disgenet.org/browser/0/1/0/C0014179
Set type: disease
Association: gene-disease associations curated from genetic association studies
Measurement: genetic association by data aggregation from genome-wide association and other genetic association studies

Genes (42):
ACHE, BCHE, CASP3, CASP6, CASP7, CASP9, CAT, CXCL8, CYP2R1, DDAH2, FGF12, GABPA, GORASP1, GPAT3, HDAC9, ICAM1, IFNA1, IFNA13, IL10, IL1A, IL1B, MMP9, MPO, NFE2L2, NLRP3,
NLRP5, NUCB2, PRMT1, PTEN, PTGS2, RELA, S100A4, SLC26A2, SPINK5, SYT1, TLR2, TLR3, TLR4, TLR6, TNF, TXNIP, WNK1
